Organism: Homo sapiens
Source: Harmonizome dataset TargetScan Predicted Nonconserved microRNA Targets
Set type: microRNA
Association: target gene-microRNA associations predicted using nonconserved miRNA seed sequences
Measurement: association by computational motif search

Genes (440):
ZNF829, TXNDC16, CCNE1, CRK, MIEN1, IDI2, IGFBPL1, SEC22C, SMIM9, EIF3H, CD160, PCP4L1, RPAP1, ZDHHC7, FAM107B, TUBD1, SF3B3, ZNF117, CCDC15, MMP28, DONSON, KLHL31, DERL1, SCFD2, SBSPON,
DDC, NAV3, P2RY8, RUNDC3A, TMT1B, NCKAP5, TAF1C, OTUD7B, CBLN3, EPPIN-WFDC6, SLFNL1, SIT1, ZNF322, GIGYF2, RMND1, SPECC1, ZFP14, RASSF4, RAB3D, C10orf53, ZNF346, SHB, KANSL2, SH3GL1, C1D,
ALG1, SLC35F3, DIP2C, H2AP, B4GALNT2, ZFP30, MADCAM1, PLD3, VSIG1, D2HGDH, PRCD, ZNF737, MID1, FZD3, GRIK2, SYS1, PTCHD4, GAB3, KBTBD13, DMTN, POLR1D, EOLA1, CARNS1, ENTREP3, LOC100506422,
R3HCC1L, HPCAL1, BDH2, SLC22A13, YPEL4, SLC2A6, TSR2, RNF207, MAT1A, ZNF223, COL9A2, XRRA1, ENTPD8, ZSWIM7, C10orf71, RCC1L, ZFTRAF1, SPATA12, SH2D3A, CFAP69, CCKBR, EPHA10, IKBKE, P2RX6, SAMD5,
PURB, ELN, CNTNAP3B, EFNA4, TUFT1, CASQ2, PROP1, NAA11, POU4F1, CEP126, CNP, SLC35E2B, ATF3, SLC35E2A, DNAH5, LINC02860, CTRL, TRIM62, DAB2, RALGPS1, BAHCC1, EPB41L4B, BTN3A3, KCNK7, MYOD1,
SH3BGRL2, IL32, KATNIP, TP53AIP1, C10orf55, GGACT, LAS1L, ARHGAP27, SIM2, WNT1, ETV7, SYNE3, UBE2B, SLC22A7, WDR31, SSRP1, ZNF195, ADD2, TMPRSS6, LARGE2, FFAR4, KCNJ18, ADAMTS2, C19orf48P, FOXRED1,
PTDSS1, KCNJ12, PRKCH, CCL18, TSPAN18, CALML3, ZSCAN22, ZNF655, ITPRIP, TOP3A, DIS3L2, VASH1, MAGOH, DOCK8, CHST10, SLC6A7, PARK7, RARG, LMAN2L, ESYT3, PPIE, LRRC58, PAX3, PKLR, ZNF37A,
CYP24A1, MYO1C, CES2, MIEF2, CBX2, ZNF33A, PECAM1, ZC3H12D, SYNRG, NAGA, RORB, LRRC8A, LDB3, POLR2J2, ZNF575, DPYD, ACTRT3, BTRC, PLAGL2, BCL7A, H2BW2, BTN3A1, IZUMO4, TRPS1, PFDN1,
ATP8B1, TCHP, MEGF8, ZNF623, CABP1, HSPB7, CENPF, TCF19, FOXJ2, RRM2, CDH24, SZT2, MYO3B, CFAP418, CPLX4, RAB27A, LSM14B, BTLA, FMR1, PRKAR1B, FAM222A, DNMT3B, MAGEC2, ACP3, MTCL2,
FAM234B, MCTP2, SLC35G3, TBCEL, GABRA4, CPA6, F8, DYNLL1, ZNF682, C2CD2, PDPR, FAHD1, IL1A, FLT1, SSNA1, ZFAND1, SGSM1, CDK9, OPRD1, ANKRD22, IMPG2, SDR42E1, XKRX, OR2C3, FAM3C,
ATP8A2, GALNT16, LRRN4CL, PRSS8, BRD2, OXR1, CD300E, MECP2, CISD3, C21orf58, CYP11B1, CPS1, RACGAP1, ACTR10, MMP3, PLXNB2, ZNF239, ANPEP, AP3D1, PHYHIPL, ZNF451, PPP1R12B, CDAN1, ZFP36L2, CDC25B,
B3GALNT2, GPI, RP1, ZNF33B, ACTR8, PRPF40A, E2F7, NSUN6, CELF5, PTPRD, FBXO25, FMNL3, MDFIC, PANX1, UNK, PRSS21, VAT1, ZNF488, ADTRP, B4GALT1, PLEKHB1, IL22RA1, LMTK1, SLC48A1, KRT77,
STMN1, C4A, KDM5A, PPP1R18, TAFA3, SLC2A4, ARMC1, JADE1, C4B_2, CD24, XKR7, C4B, ARHGEF6, CYP2U1, NIBAN1, COX6C, RBM3, NPHS1, IRF5, CPT1A, ZSCAN2, BMPR2, HOXC5, MCEMP1, SPTBN1,
ZNF398, PRR23A, PFDN4, INHBC, SPACA7, TEP1, PAQR5, BIVM, PPFIA2, TTC39B, FABP3, IRAK1, ATMIN, POP1, POLE, RXRB, ZNF689, MTMR2, AFAP1L1, EPB41L4A, LRRC20, NEUROG2, PTPRN2, ARID5B, CD247,
CRLF1, LIMD2, CRCP, SPEN, ZNF816-ZNF321P, KCNJ9, ZBED2, KBTBD11, MATN1, MXD3, STK17A, ISG20L2, INHBE, STARD9, ZNF587B, BYSL, TRIM35, GRHL1, GFAP, ARHGEF15, RNF213, LIG1, NSUN4, ABTB3, TMEM140,
INPPL1, CCN1, GSTCD, EML2, BRMS1, COPZ1, EGFR, KAZN, PLEKHA2, SLC25A42, TAX1BP3, TTC38, IQCH, DDN, INSYN2B, ZNF467, SLC25A4, UBTD1, ACSBG1, MCHR1, MRS2, PAK3, CREB3L2, MAP3K10, AGGF1,
AKAP7, GNG7, DEPDC1, RAD23B, CLEC7A, EGFLAM, GLYCTK, CORO1C, ATP2B3, TMEM92, NELFB, CCS, EPS8, NDUFA6, KCNG3, ATP8A1, C16orf54, CAMK2B, RIC1, KCNH2, ALS2, PCDH15, DACT1, COL12A1, BTN3A2,
STRBP, SLC5A8, PPM1M, SGCB, CHRNA3, DNAAF4, CMPK1, EIF2B3, ARSB, UBE2G2, SLC38A4, AGFG1, WNT3A, RHOBTB2, SOCS4

Gene list: hsa-miR-874
microRNA 874. microRNAs (miRNAs) are short (20-24 nt) non-coding RNAs that are involved in post-transcriptional regulation of gene expression in multicellular organisms by affecting both the stability and translation of mRNAs. miRNAs are transcribed by RNA polymerase II as part of capped and polyadenylated primary transcripts (pri-miRNAs) that can be either protein-coding or non-coding. The primary transcript is cleaved by the Drosha ribonuclease III enzyme to produce an approximately 70-nt stem-loop precursor miRNA (pre-miRNA), which is further cleaved by the cytoplasmic Dicer ribonuclease to generate the mature miRNA and antisense miRNA star (miRNA*) products. The mature miRNA is incorporated into a RNA-induced silencing complex (RISC), which recognizes target mRNAs through imperfect base pairing with the miRNA and most commonly results in translational inhibition or destabilization of the target mRNA. The RefSeq represents the predicted microRNA stem-loop. [provided by RefSeq, Sep 2009] (NCBI Entrez Gene Database, 100126343)
Link: http://www.targetscan.org/cgi-bin/targetscan/vert_70/targetscan.cgi?mirg=hsa-miR-874
